# neuroendocrine epithelia, prostate female

Organism: Homo sapiens
Source: Human Reference Atlas ASCT+B tables
Organ: prostate female
References: DOI: 10.1002/path.5751

Gene markers (3):
CHGA, GRP, SCG2

Located in: epithelium of female urethra
